Organism: Homo sapiens
Source: miEAA, miRWalk Organs mature

microRNAs (6):
hsa-miR-31-5p, hsa-miR-21-5p, hsa-miR-146a-5p, hsa-miR-155-5p, hsa-miR-126-3p, hsa-miR-320a-3p

microRNA set: Leukocytes
